Organism: Caenorhabditis elegans
Source: Alliance of Genome Resources curated wild-type expression

Genes expressed here (1):
- pal-1 (Homeobox protein pal-1): (Nematoda Life Stage, immunohistochemistry) PMID:11133155

Structure: Cpappd
Embryonic cell of lineage Cpappd fuses into embryonic large hypodermal syncytium hyp7.
Identifier: WBbt:0006100
Parent terms: is a embryonic cell; is a hyp7 precursor cell
